Life stage: L1 larva Ce (part 1 of 2)
Species: Caenorhabditis elegans
Database: WormBase development annotations
Description: The first stage larva. At 25 Centigrade, it ranges 14-25.5 hours after fertilization, 0-11.5 hours after hatch.
Identifier: WBls:0000024
Parent terms: is a occurrent; is a L1; part of larva Ce

Genes expressed at this stage (996):
- 21ur-1: WBPaper00031962
- 21ur-5101: WBPaper00031962
- aap-1: WBPaper00005614
- abce-1: WBPaper00024370
- abf-1: WBPaper00005130
- abf-2: WBPaper00005130
- abl-1: WBPaper00024301
- acbp-1: WBPaper00038378
- acbp-3: WBPaper00038378
- acdh-1: WBPaper00051524
- ace-2: WBPaper00006040
- ace-3: WBPaper00006040
- acn-1: WBPaper00006295; WBPaper00026763
- acr-16: WBPaper00029130
- acr-2: WBPaper00035548; WBPaper00037700
- acr-5: WBPaper00003757
- acs-3: WBPaper00037667
- act-1: WBPaper00006218; WBPaper00035977
- act-2: WBPaper00027028
- act-4: WBPaper00001850
- act-5: WBPaper00025171
- adbp-1 (Adr-2-binding protein 1): WBPaper00032169
- adr-1: WBPaper00005596
- adt-2: WBPaper00038069
- aex-3: WBPaper00026926
- aex-4: WBPaper00032261
- age-1: WBPaper00041188
- agr-1: WBPaper00030960
- ahr-1: WBPaper00013450
- aipl-1: WBPaper00038403
- alg-1: WBPaper00034755; WBPaper00040911
- alg-2: WBPaper00040911
- alp-1: WBPaper00026945; WBPaper00032968
- alr-1: WBPaper00025052; WBPaper00029055; WBPaper00038207
- aman-2: WBPaper00027768
- anc-1: WBPaper00005468
- ant-1.1: WBPaper00031899; WBPaper00033159
- ant-1.2: WBPaper00031899
- ant-1.3: WBPaper00031899
- apl-1: WBPaper00000873; WBPaper00005281; WBPaper00029072
- apr-1: WBPaper00003991
- apx-1: WBPaper00034675
- aqp-8: WBPaper00030881
- arf-1: WBPaper00024631
- arf-5: WBPaper00024631
- arf-6: WBPaper00024631
- arg-1 (Delta-like protein): WBPaper00034675
- ari-1.1: WBPaper00027075
- asah-2: WBPaper00005230
- asb-2: WBPaper00028999
- asfl-1: WBPaper00032922
- asp-1: WBPaper00004299
- ast-1: WBPaper00027206; WBPaper00029055
- atg-13: WBPaper00005281; WBPaper00033109
- atx-3: WBPaper00029047
- B0507.1: WBPaper00033118
- bam-2: WBPaper00006123
- bar-1: WBPaper00003200; WBPaper00024331; WBPaper00045644
- bca-1: WBPaper00035283
- bca-2: WBPaper00035283
- bcmo-1: WBPaper00034663
- bec-1: WBPaper00026705
- bed-3: WBPaper00053777
- bir-1: WBPaper00005345
- bli-3: WBPaper00004841
- bli-5: WBPaper00027125
- blmp-1: WBPaper00029055; WBPaper00037946
- bre-1 (GDP-mannose 4,6 dehydratase 1): WBPaper00027362
- bro-1: WBPaper00030954; WBPaper00031355
- bus-12: WBPaper00037686
- bus-2: WBPaper00037686
- bus-4: WBPaper00037686
- C09D4.1: WBPaper00025169
- C34F6.10: WBPaper00036040
- C38H2.2: WBPaper00027670
- cacn-1: WBPaper00035978
- cah-4: WBPaper00035094; WBPaper00037599
- calu-1: WBPaper00065201
- cam-1: WBPaper00003851
- cas-1 (Adenylyl cyclase-associated protein;C-CAP/cofactor C-like domain-containing protein): WBPaper00041203
- casy-1: WBPaper00031647
- catp-5: WBPaper00035239
- cav-1: WBPaper00003590; WBPaper00030848
- cbs-1: WBPaper00040626
- ccf-1: WBPaper00026675
- ccpp-1: WBPaper00040278
- cct-1: WBPaper00002985
- cdc-25.1: WBPaper00005294
- cdc-25.2: WBPaper00049492
- cdc-48.1: WBPaper00027630
- cdc-48.2: WBPaper00027630
- cdd-1: WBPaper00005385
- cdd-2: WBPaper00005385
- cdh-4: WBPaper00031584
- cdk-4: WBPaper00003752
- cdl-1 (Histone RNA hairpin-binding protein): WBPaper00005142
- cdr-1: WBPaper00005560
- cec-6: WBPaper00055193
- ced-10: WBPaper00029000
- ced-11: WBPaper00005281; WBPaper00052844
- ced-3: WBPaper00029147
- ced-4: WBPaper00001637
- ceh-10: WBPaper00001346; WBPaper00002186; WBPaper00029055
- ceh-13: WBPaper00003508; WBPaper00029055; WBPaper00032330
- ceh-16: WBPaper00034732
- ceh-2: WBPaper00005973; WBPaper00029055
- ceh-22: WBPaper00002011; WBPaper00027082
- ceh-28: WBPaper00029055; WBPaper00031358
- ceh-30: WBPaper00031298; WBPaper00031299
- ceh-34: WBPaper00029055; WBPaper00033137
- ceh-36: WBPaper00006146; WBPaper00029055
- ceh-37: WBPaper00006146; WBPaper00029055
- ceh-38: WBPaper00003098; WBPaper00029055
- ceh-6: WBPaper00004617; WBPaper00029055
- cep-1: WBPaper00031605; WBPaper00057093
- cest-17 (Carboxylic ester hydrolase): WBPaper00024505
- cfi-1: WBPaper00005226
- cgef-1: WBPaper00066080
- cgh-1: WBPaper00004905
- cgr-1 (CRAL-TRIO domain-containing protein): WBPaper00026855
- chat-1: WBPaper00037899
- chc-1: WBPaper00004538
- che-7: WBPaper00034741
- chn-1: WBPaper00006537; WBPaper00024334
- cho-1: WBPaper00030822
- cht-1: WBPaper00005166
- chup-1 (Cholesterol uptake protein 1): WBPaper00040950
- cid-1: WBPaper00027660
- cki-1: WBPaper00003201; WBPaper00006027
- cki-2: WBPaper00034720
- cle-1: WBPaper00004615
- clec-38 (C-type lectin domain-containing protein 38): WBPaper00031828
- clec-60: WBPaper00027722
- clh-4: WBPaper00003797
- clk-1: WBPaper00006240
- clk-2: WBPaper00004941
- cln-3.1: WBPaper00027030
- cnb-1: WBPaper00005483; WBPaper00024454
- cng-1: WBPaper00025017
- cng-3: WBPaper00024571
- cnp-2: WBPaper00031989
- cnp-3: WBPaper00031862
- cnx-1: WBPaper00026928
- cof-2: WBPaper00024680
- cog-1: WBPaper00041778
- coh-1: WBPaper00005937
- col-12: WBPaper00002512
- col-121: WBPaper00024920
- col-14: WBPaper00002512
- col-36: WBPaper00001905
- col-40: WBPaper00001905
- col-99: WBPaper00049004
- coq-8: WBPaper00027036
- cpi-2: WBPaper00024997; WBPaper00027761
- cpin-1: WBPaper00024997
- cpl-1: WBPaper00005099; WBPaper00027761
- cpr-1: WBPaper00003232; WBPaper00003671
- cpz-1: WBPaper00004821; WBPaper00006379; WBPaper00027761
- crml-1: WBPaper00032941
- crn-1: WBPaper00005978
- crt-1: WBPaper00004858; WBPaper00004880
- csb-1: WBPaper00005346
- csk-1: WBPaper00032904
- csp-3: WBPaper00032164
- csq-1: WBPaper00004468
- csr-1: WBPaper00035270
- cua-1: WBPaper00003292
- cuc-1: WBPaper00003292
- cul-2: WBPaper00003829
- cul-4: WBPaper00005912
- cul-5: WBPaper00028947
- cuti-1: WBPaper00033062
- cwn-1: WBPaper00001743; WBPaper00027140; WBPaper00028436; 1 more
- cwn-2: WBPaper00001743; WBPaper00028436; WBPaper00035405
- cyb-1: WBPaper00035305
- cyb-3: WBPaper00035305
- cyd-1 (G1/S-specific cyclin-D): WBPaper00003752
- cye-1: WBPaper00005708
- cyn-16: WBPaper00005232
- cyn-4 (Peptidyl-prolyl cis-trans isomerase 4): WBPaper00024263
- cyn-5: WBPaper00005482
- cyn-6: WBPaper00005482
- cyn-8: WBPaper00003528
- cyp-35A3: WBPaper00029387
- cysl-1: WBPaper00040881
- daao-1 (D-amino-acid oxidase): WBPaper00040844
- daf-11: WBPaper00003992
- daf-12: WBPaper00004422
- daf-16: WBPaper00027062; WBPaper00029055
- daf-18: WBPaper00026795; WBPaper00027108; WBPaper00041458
- daf-19: WBPaper00003977; WBPaper00029055; WBPaper00037652; 1 more
- daf-2: WBPaper00040492; WBPaper00059335
- daf-22: WBPaper00032517
- daf-28: WBPaper00005807
- daf-31: WBPaper00045886
- daf-36: WBPaper00027186
- daf-37: WBPaper00041157
- daf-4: WBPaper00024510
- daf-6: WBPaper00025237
- daf-7: WBPaper00002600
- daf-8: WBPaper00035610
- daf-9: WBPaper00005054; WBPaper00005086; WBPaper00006519
- dbl-1: WBPaper00003401; WBPaper00003454
- dcs-1: WBPaper00006128
- ddo-1: WBPaper00040844
- ddo-2: WBPaper00040844
- ddo-3: WBPaper00055548
- deg-3 (Acetylcholine receptor subunit alpha-type deg-3): WBPaper00002167
- dgn-1: WBPaper00027321; WBPaper00040693
- dhp-1: WBPaper00004552
- dhp-2: WBPaper00004552
- dhs-21: WBPaper00005281; WBPaper00038308
- dhs-23: WBPaper00029387
- die-1: WBPaper00029055; WBPaper00041778
- dif-1: WBPaper00002188
- dig-1: WBPaper00028377
- dim-1: WBPaper00005804
- din-1: WBPaper00005281; WBPaper00024451
- div-1: WBPaper00054520
- dkf-1: WBPaper00027322
- dkf-2: WBPaper00035080
- dma-1: WBPaper00040470
- dmd-3: WBPaper00066894
- dop-1: WBPaper00006180
- dop-2: WBPaper00006180
- dpy-11: WBPaper00005177
- dpy-13: WBPaper00002512
- dpy-22: WBPaper00005281; WBPaper00025050
- dpy-27: WBPaper00002061
- dpy-31: WBPaper00024637
- dpy-5: WBPaper00027361
- dpy-7: WBPaper00002512; WBPaper00002736; WBPaper00005815; 1 more
- dre-1: WBPaper00029151
- drh-3: WBPaper00031021; WBPaper00035270
- drr-2: WBPaper00036246
- dsc-4: WBPaper00006232
- dss-1: WBPaper00031869
- dyb-1: WBPaper00004614
- dyf-11: WBPaper00031375
- dyf-6: WBPaper00027360
- dyn-1: WBPaper00002892; WBPaper00027659
- eaf-1: WBPaper00040146
- eak-7: WBPaper00036472
- eat-20 (Abnormal pharyngeal pumping eat-20): WBPaper00003907
- ech-4: WBPaper00038378
- ect-2: WBPaper00026774
- eff-1: WBPaper00005122; WBPaper00025022
- efl-3: WBPaper00038399
- efn-4: WBPaper00005631
- egl-13: WBPaper00029055; WBPaper00042262
- egl-15 (Myoblast growth factor receptor egl-15;receptor protein-tyrosine kinase): WBPaper00005281; WBPaper00013448; WBPaper00024207
- egl-18: WBPaper00006429; WBPaper00029055; WBPaper00053860
- egl-20: WBPaper00003818; WBPaper00027140; WBPaper00028436; 2 more
- egl-27: WBPaper00003578; WBPaper00037946; WBPaper00040964
- egl-30: WBPaper00006314
- egl-4: WBPaper00004562
- egl-5: WBPaper00001767; WBPaper00003426; WBPaper00029055
- ego-1: WBPaper00035270
- ehn-3: WBPaper00035549
- ekl-1 (Tudor domain-containing protein): WBPaper00035270
- ell-1: WBPaper00040146
- elo-2: WBPaper00005728
- elp-1: WBPaper00032363
- elt-2: WBPaper00003129; WBPaper00029055
- elt-3 (Transcription factor elt-3): WBPaper00003515; WBPaper00029055; WBPaper00037946
- elt-4: WBPaper00006178
- emb-9: WBPaper00002813
- ent-1: WBPaper00024337
- ent-2: WBPaper00024337
- enu-3.1: WBPaper00038105
- eor-1: WBPaper00024373
- eor-2: WBPaper00024373
- epg-8: WBPaper00037833
- epi-1: WBPaper00006014; WBPaper00027758
- eps-8: WBPaper00024614; WBPaper00032244
- erm-1: WBPaper00024233
- ets-4: WBPaper00004512; WBPaper00029055; WBPaper00037624
- ets-5: WBPaper00004512; WBPaper00029055
- evl-20: WBPaper00005256
- exc-5: WBPaper00005032
- exc-7: WBPaper00058767
- exoc-7: WBPaper00040841
- F53F1.4: WBPaper00056939
- far-7: WBPaper00005754; WBPaper00035306
- fasn-1: WBPaper00038364
- fat-3: WBPaper00005757
- fat-5: WBPaper00027749
- fat-6: WBPaper00027749
- fat-7: WBPaper00027749
- fax-1: WBPaper00026828; WBPaper00029055
- fbf-1: WBPaper00005265
- fbl-1: WBPaper00024610; WBPaper00026765
- feh-1: WBPaper00005169
- fem-1: WBPaper00002504
- fem-3: WBPaper00001053
- fhod-1: WBPaper00060525
- fkb-3: WBPaper00029155
- fkb-4: WBPaper00029155
- fkb-5: WBPaper00029155
- fkb-6: WBPaper00030836
- fkh-6: WBPaper00006485; WBPaper00026839; WBPaper00055988
- fkh-7: WBPaper00005730; WBPaper00042262
- fkh-9: WBPaper00005730; WBPaper00042262
- flcn-1: WBPaper00042236
- flh-1: WBPaper00032187
- flh-2: WBPaper00032187
- flh-3: WBPaper00032187
- fli-1: WBPaper00030927; WBPaper00031889
- fln-2: WBPaper00039984
- flr-1: WBPaper00003219
- flr-4: WBPaper00025117
- fmi-1: WBPaper00037648; WBPaper00041941
- fox-1: WBPaper00003390
- fozi-1: WBPaper00028855
- fre-1: WBPaper00006128
- frk-1: WBPaper00048523
- frm-1: WBPaper00038274
- ftn-1: WBPaper00031227
- ftn-2: WBPaper00031227
- ftt-2 (14-3-3 domain-containing protein;14-3-3-like protein 2): WBPaper00002793
- fut-1: WBPaper00029194
- fut-2: WBPaper00005523
- gad-1: WBPaper00003128
- gap-3: WBPaper00032198
- gar-3: WBPaper00006062
- gck-3: WBPaper00036434
- gcs-1: WBPaper00006024
- gei-8: WBPaper00042128
- gem-1: WBPaper00005281; WBPaper00032439
- gem-4: WBPaper00006177
- ger-1: WBPaper00027362; WBPaper00029055
- ges-1: WBPaper00001695; WBPaper00002234
- gfi-3: WBPaper00037671
- gld-1: WBPaper00002610
- glf-1: WBPaper00035194
- glo-1: WBPaper00025094
- glp-1: WBPaper00001180; WBPaper00001941
- glt-1: WBPaper00030901
- glt-3: WBPaper00030901
- glt-7: WBPaper00030901
- gly-12: WBPaper00003352
- gly-13: WBPaper00003352
- gly-14: WBPaper00003352
- gly-15: WBPaper00005030
- gly-16: WBPaper00005030
- gly-19: WBPaper00005030
- gly-2: WBPaper00005377
- gmd-2: WBPaper00027362
- gob-1: WBPaper00026837
- gon-14: WBPaper00026963
- gos-28: WBPaper00034768
- gpa-12: WBPaper00006266
- gpa-3: WBPaper00002707
- gpb-1: WBPaper00002525
- gpd-1 (Glyceraldehyde-3-phosphate dehydrogenase 1): WBPaper00001143
- gpd-3 (Glyceraldehyde-3-phosphate dehydrogenase 3): WBPaper00001143; WBPaper00027758
- gpd-4: WBPaper00001143
- gpla-1: WBPaper00035174
- grh-1 (GRHL1/CP2 C-terminal domain-containing protein;Grainyhead-like protein 1 homolog;Grh/CP2 DB domain-containing protein): WBPaper00006017
- grk-2: WBPaper00013467
- gro-1: WBPaper00004884
- gsa-1: WBPaper00002824
- gsp-2: WBPaper00005980
- gsp-4: WBPaper00005831
- gsr-1: WBPaper00042271
- gst-4: WBPaper00005888
- gstk-1: WBPaper00035091
- gstk-2: WBPaper00035091
- gsto-1 (Glutathione transferase omega-1): WBPaper00031042
- gtr-1: WBPaper00042213
- gvd-1: WBPaper00066528
- ham-2: WBPaper00003422
- hbl-1: WBPaper00003392; WBPaper00005909; WBPaper00029055; 1 more
- hcf-1: WBPaper00032232
- hch-1: WBPaper00002539
- hda-1: WBPaper00005214
- henn-1: WBPaper00041020; WBPaper00041329
- heri-1: WBPaper00055642
- hgrs-1: WBPaper00026641
- hil-1: WBPaper00005366
- him-4: WBPaper00002319; WBPaper00061299
- his-71: WBPaper00028342
- his-72: WBPaper00028342
- hlh-13: WBPaper00045920
- hlh-17: WBPaper00026651; WBPaper00031917
- hlh-2: WBPaper00002826; WBPaper00039950
- hlh-28 (BHLH domain-containing protein): WBPaper00029063
- hlh-29: WBPaper00029063
- hlh-3: WBPaper00049921
- hlh-4: WBPaper00049921
- hlh-8: WBPaper00003174
- hmg-1.2: WBPaper00003453
- hmr-1 (Cadherin-related hmr-1): WBPaper00005031
- hpl-2: WBPaper00005176
- hrde-2: WBPaper00059606
- hrg-1: WBPaper00031703; WBPaper00037674
- hrg-3 (Heme Responsive Gene): WBPaper00038456
- hrg-4: WBPaper00036738
- hrpr-1: WBPaper00024309
- hse-5: WBPaper00006471
- hsp-12.6: WBPaper00002785; WBPaper00004387
- hsp-16.20: WBPaper00005740
- hsp-16.21: WBPaper00005740
- hsp-4: WBPaper00027660
- hsp-6: WBPaper00024269
- hsp-90: WBPaper00006057; WBPaper00024680
- hst-2: WBPaper00006471; WBPaper00024916
- hst-6: WBPaper00006471
- htz-1 (Histone H2A.V): WBPaper00032180
- hyl-2: WBPaper00033113
- icd-1: WBPaper00006037
- ida-1 (Receptor-type tyrosine-protein phosphatase-like ida-1): WBPaper00004518; WBPaper00013484
- ifa-1: WBPaper00006137
- ifa-4: WBPaper00006137
- ifb-1: WBPaper00006137; WBPaper00006428
- ifc-2: WBPaper00005492
- ife-2: WBPaper00029088; WBPaper00036364
- ife-4: WBPaper00024654; WBPaper00057093
- iff-2: WBPaper00005281; WBPaper00006466
- ina-1: WBPaper00002850; WBPaper00057276
- ing-3: WBPaper00032356
- ins-18: WBPaper00003189; WBPaper00004623; WBPaper00041178
- ins-6: WBPaper00004623; WBPaper00038179
- ints-6: WBPaper00028418
- inx-1: WBPaper00034741
- inx-10 (Innexin;Innexin-10): WBPaper00005286
- inx-17: WBPaper00034741
- inx-19: WBPaper00029404
- inx-3: WBPaper00005286; WBPaper00005835
- inx-5: WBPaper00005286
- inx-6: WBPaper00005996; WBPaper00034741
- ipgm-1: WBPaper00024424
- ipla-1: WBPaper00031898
- ire-1: WBPaper00024285
- isw-1: WBPaper00027681
- itsn-1: WBPaper00031112; WBPaper00031546
- itx-1: WBPaper00037763
- jnk-1: WBPaper00004889
- jud-4: WBPaper00031371
- kal-1: WBPaper00005138; WBPaper00005236
- kat-1: WBPaper00027085
- kgb-1: WBPaper00046151
- kin-19: WBPaper00037838
- kin-2: WBPaper00001250
- kin-20: WBPaper00024931; WBPaper00059048
- kin-23: WBPaper00003205
- kin-29: WBPaper00005098
- kin-30: WBPaper00003205
- kin-32: WBPaper00005281; WBPaper00031545
- klf-1: WBPaper00032071
- klf-3 (Kruppel-like factor 3): WBPaper00033136; WBPaper00039810; WBPaper00042349
- klo-1 (Glycoside hydrolase family 1 protein): WBPaper00037943
- klo-2: WBPaper00037943
- klp-15: WBPaper00025098
- klp-16: WBPaper00025098
- klp-18: WBPaper00006197
- klp-20: WBPaper00065085
- klp-3: WBPaper00002848
- kri-1: WBPaper00027158
- kynu-1: WBPaper00056854
- lad-2: WBPaper00031430
- laf-1: WBPaper00033079
- lag-1: WBPaper00061641
- lag-2: WBPaper00051420
- lam-3: WBPaper00006014
- lars-2: WBPaper00005281; WBPaper00005659
- lat-1: WBPaper00024348; WBPaper00035406
- lat-2: WBPaper00035406
- lbp-5: WBPaper00039781
- let-19: WBPaper00024228; WBPaper00025050
- let-2: WBPaper00002813
- let-23 (Receptor tyrosine-protein kinase let-23;receptor protein-tyrosine kinase): WBPaper00038525
- let-363: WBPaper00005456
- let-502 (Rho-associated protein kinase let-502): WBPaper00003517
- let-60: WBPaper00003049; WBPaper00026926
- let-7: WBPaper00032329; WBPaper00041775; WBPaper00045911
- let-70: WBPaper00002501
- let-721: WBPaper00035219
- let-765: WBPaper00036029
- let-767: WBPaper00006204; WBPaper00031657
- lev-11: WBPaper00005168
- lfe-2: WBPaper00003017
- lgg-2: WBPaper00036347
- lim-8: WBPaper00030924
- lin-11 (Protein lin-11): WBPaper00004906; WBPaper00029055
- lin-12 (lin-12/Notch intracellular domain): WBPaper00001180; WBPaper00002277; WBPaper00041920
- lin-14: WBPaper00001137; WBPaper00001468; WBPaper00003838; 1 more
- lin-26: WBPaper00002551; WBPaper00006399
- lin-28: WBPaper00005159; WBPaper00050411; WBPaper00061895; 1 more
- lin-29: WBPaper00002521; WBPaper00029055; WBPaper00059516
- lin-3: WBPaper00006370; WBPaper00038525; WBPaper00039902
- lin-31: WBPaper00003078; WBPaper00029055
- lin-37: WBPaper00028753
- lin-39: WBPaper00001767; WBPaper00027035; WBPaper00029055; 1 more
- lin-4: WBPaper00032329; WBPaper00037676; WBPaper00042278; 1 more
- lin-41: WBPaper00026761
- lin-42: WBPaper00003729; WBPaper00006412
- lin-44: WBPaper00028436; WBPaper00030926; WBPaper00038522
- lin-49: WBPaper00003938
- lin-54: WBPaper00027683; WBPaper00028753
- lin-56: WBPaper00037906
- lin-59: WBPaper00003938
- lin-61: WBPaper00029251
- lis-1: WBPaper00004895
- lit-1: WBPaper00024491
- lnp-1: WBPaper00031526
- lon-1 (Protein lon-1;SCP domain-containing protein): WBPaper00005152; WBPaper00005325
- lon-2: WBPaper00029002
- lon-3: WBPaper00005272; WBPaper00005680
- lon-8: WBPaper00029198
- lpr-1 (Lipocalin domain-containing protein;Lipocln_cytosolic_FA-bd_dom domain-containing protein): WBPaper00032973
- lpr-5: WBPaper00026629
- lrp-1: WBPaper00003399
- lsy-2: WBPaper00027031; WBPaper00029055
- lsy-22: WBPaper00036225
- lsy-6: WBPaper00041778
- ltd-1 (Lim and transglutaminase domain protein ltd-1): WBPaper00005281; WBPaper00005491
- mab-10: WBPaper00040121
- mab-3: WBPaper00004324
- mab-5: WBPaper00001106; WBPaper00001492; WBPaper00001639; 1 more
- mab-7: WBPaper00031131
- maco-1: WBPaper00038258
- madd-2: WBPaper00036484
- madd-4: WBPaper00024970; WBPaper00040335; WBPaper00045348; 1 more
- magi-1: WBPaper00032939
- manf-1 (Mesencephalic astrocyte-derived neurotrophic factor homolog): WBPaper00056823
- marc-3: WBPaper00025169
- mau-2: WBPaper00024594
- max-2: WBPaper00028729
- mbk-1: WBPaper00005756
- mbl-1: WBPaper00032367; WBPaper00040749
- mboa-7: WBPaper00031342
- mca-3: WBPaper00029172
- mce-1: WBPaper00025019
- mcp-1: WBPaper00038353
- mdf-2 (HORMA domain-containing protein;Mitotic spindle assembly checkpoint protein MAD2A): WBPaper00003830
- mdl-1: WBPaper00003190; WBPaper00029055; WBPaper00037946
- mdt-15: WBPaper00027365
- mec-15 (F-box/WD repeat-containing protein mec-15): WBPaper00035070
- mec-8: WBPaper00005568
- mef-2: WBPaper00004244
- mek-1 (Dual specificity mitogen-activated protein kinase kinase mek-1): WBPaper00004381
- mel-11: WBPaper00003517
- mel-28: WBPaper00028456
- mel-46: WBPaper00034647
- mep-1: WBPaper00005338; WBPaper00029055
- mes-3: WBPaper00005019
- mes-4: WBPaper00005301
- mes-6: WBPaper00003145
- metl-13: WBPaper00024333
- mfb-1 (F-box domain-containing protein): WBPaper00024548
- mif-1: WBPaper00005003
- mif-2: WBPaper00005003
- mif-3: WBPaper00005003
- mig-13: WBPaper00037965
- mig-14 (Protein wntless homolog): WBPaper00031356
- mig-15: WBPaper00005218
- mig-22: WBPaper00024879
- mig-32: WBPaper00032908
- mig-38: WBPaper00041230
- mig-5: WBPaper00028396
- mig-6: WBPaper00037071
- mir-1: WBPaper00004927; WBPaper00005825; WBPaper00032329
- mir-124: WBPaper00005825; WBPaper00035973; WBPaper00042278
- mir-228 (ncRNA): WBPaper00005825; WBPaper00005932; WBPaper00032329; 1 more
- mir-229: WBPaper00005825; WBPaper00005879; WBPaper00042278
- mir-236: WBPaper00005825; WBPaper00005932; WBPaper00032329; 1 more
- mir-237: WBPaper00032329; WBPaper00026854
- mir-238: WBPaper00005825; WBPaper00005879; WBPaper00032329; 1 more
- mir-241: WBPaper00032329; WBPaper00042278; WBPaper00045911
- mir-249: WBPaper00032927; WBPaper00042131; WBPaper00042278
- mir-34: WBPaper00004927; WBPaper00005825
- mir-42: WBPaper00004927; WBPaper00005825; WBPaper00032188; 2 more
- mir-43: WBPaper00004927; WBPaper00005825; WBPaper00032188
- mir-44: WBPaper00004927; WBPaper00005825; WBPaper00032188; 2 more
- mir-45: WBPaper00004927; WBPaper00005825; WBPaper00032329
- mir-48: WBPaper00032329; WBPaper00045911
- mir-51: WBPaper00005825; WBPaper00032329; WBPaper00036127; 1 more
- mir-52: WBPaper00004927; WBPaper00004928; WBPaper00005825; 1 more
- mir-53 (ncRNA): WBPaper00005825; WBPaper00032329; WBPaper00036127
- mir-54: WBPaper00005825; WBPaper00032329; WBPaper00032927; 2 more
- mir-55: WBPaper00005825; WBPaper00032927; WBPaper00036127; 1 more
- mir-56: WBPaper00005825; WBPaper00032329; WBPaper00032927; 2 more
- mir-57: WBPaper00005825; WBPaper00032329; WBPaper00037133; 1 more
- mir-60: WBPaper00004928; WBPaper00005825; WBPaper00032329; 1 more
- mir-71: WBPaper00005825; WBPaper00032329; WBPaper00040961; 1 more
- mir-80: WBPaper00004928; WBPaper00005825; WBPaper00032329; 1 more
- mir-84 (ncRNA): WBPaper00025025; WBPaper00026780; WBPaper00028747; 3 more
- misc-1: WBPaper00038273
- mls-2: WBPaper00029055; WBPaper00035929; WBPaper00062471
- mlt-7: WBPaper00033104
- mml-1: WBPaper00031002
- mog-2: WBPaper00038354
- mog-3: WBPaper00036278
- mom-2: WBPaper00028436; WBPaper00038522
- mrg-1: WBPaper00005292; WBPaper00028985
- mrp-1: WBPaper00002619
- mrp-4: WBPaper00028447
- msra-1: WBPaper00035203
- mtd-1: WBPaper00005559
- mtm-1: WBPaper00035284; WBPaper00038317
- mtm-3: WBPaper00031664
- mua-6: WBPaper00005492; WBPaper00006210
- mxl-1: WBPaper00003190
- mxl-2: WBPaper00031002
- myo-1: WBPaper00001014
- myo-2: WBPaper00001014
- myo-3 (Myosin-3): WBPaper00001245
- myrf-1 (Myelin regulatory factor homolog 1, N-terminal): WBPaper00051143; WBPaper00061377
- myrf-2 (Myelin regulatory factor homolog 2, N-terminal): WBPaper00061377
- nab-1: WBPaper00028874
- nac-1: WBPaper00005726
- nac-2 (Sodium-dependent high-affinity dicarboxylate transporter 2): WBPaper00006504
- nac-3: WBPaper00005726
- nas-36: WBPaper00024242
- nas-37: WBPaper00024242; WBPaper00024579; WBPaper00026763
- nas-4: WBPaper00006254; WBPaper00029055
- nath-10: WBPaper00061466
- nck-1: WBPaper00038275
- ncr-1 (NPC intracellular cholesterol transporter 1 homolog 1): WBPaper00024550
- ncr-2: WBPaper00024550
- ncs-1: WBPaper00004666
- nep-1: WBPaper00026731
- nfki-1: WBPaper00060445
- nfm-1 (FERM domain-containing protein): WBPaper00005281; WBPaper00024233
- nfya-1: WBPaper00029055; WBPaper00030771
- nfya-2: WBPaper00030771
- nfyb-1: WBPaper00030771
- nfyc-1: WBPaper00029055; WBPaper00030771
- nhr-2: WBPaper00002779
- nhr-206: WBPaper00029055; WBPaper00036257
- nhr-207: WBPaper00029055; WBPaper00036257
- nhr-208: WBPaper00029055; WBPaper00036257
- nhr-23: WBPaper00006412; WBPaper00065319
- nhr-246: WBPaper00056939
- nhr-25: WBPaper00004329; WBPaper00006412; WBPaper00024419; 1 more
- nhr-40: WBPaper00028428
- nhr-41: WBPaper00006412; WBPaper00029055
- nhr-48: WBPaper00006412
